Organism: Mus musculus
Source: UniBind robust binding sites (part 3 of 4)
Method: ChIP-seq peaks with a well-placed motif match, within 1000 bases of a transcription start site; from most of the collection's experiments

Genes with a site, most supported first, continued:
Gm50245, Gm50000, Akap8, Cyp4f39, Zfp563, Myo1f, Tap1, Psmb9, Agpat1, Tnxb, 1110038B12Rik, Csnk2b, Gpank1, Prrc2a, Gm17705, Aif1, Gm20442, ENSMUSG00000118642, Cd2ap, ENSMUSG00000070209, Gm25008, Dlk2, Cul9, Prph2, Cimip3,
Gm50461, Tomm6, Tomm6os, Apobec2, ENSMUSG00000118549, Adgre4, Stap2, Sh3gl1, Hdgfl2, Plin5, Mydgf, C3, Trip10, A930002H24Rik, Rab31, ENSMUSG00000073374, Togaram2, Yipf4, Ltbp1, Gemin6, Arhgef33, ENSMUSG00000117421, ENSMUSG00000117393, Gm34804, ENSMUSG00000117519,
Ccny, Npc1, Taf4b, Gm15328, Garem1, Gm50049, Zfp24, Gm7930, Iws1, Ercc3, Etf1, Igip, Taf7, Gm37118, Lars1, ENSMUSG00000095541, Redrum, Phax, Aldh7a1, C330018D20Rik, Iigp1, Bvht, Adrb2, Gm9949, Gm50352,
Ptpn2, Rnmt, Mims1, Gm4402, Tcf4, Gm50262, Elac1, Naa12, Txnl4a, 4930445N18Rik, Ptgr3, Zfp407, Ppp6r3, Gm50374, Chka, ENSMUSG00000082848, Ndufv1, Rbm4, Rab1b, Sipa1, Dpf2, Batf2, Stip1, Otub1, Gm24452,
Taf6l, Dtx4, Gm32256, Gm22684, Gm52981, Gm3443, 1110059E24Rik, Mir1192, ENSMUSG00000058927, Rcl1, Jak2, A930007I19Rik, Prkg1, Asah2, Papss2, Atad1, Lipa, Pank1, Lgi1, Noc3l, Hells, Aldh18a1, R3hcc1l, Hps1, Pkd2l1,
Sec31b, ENSMUSG00000100417, Armh3, Elovl3, Psd, Actr1a, Sufu, As3mt, ENSMUSG00000094400, 1700001K23Rik, ENSMUSG00000097636, Gm50394, Smc3, Gm32441, Gm50279, Atrnl1, Gm50440, Pdzd8, Gm17203, ENSMUSG00000053117, Sfxn4, Grk5, Zfp950, ENSMUSG00000117782, Fam107b,
Gm2639, Ucma, Mcm10, Il15ra, Fbh1, Ankrd16, Mrc1, ENSMUSG00000092814, Gm13353, Commd3, Acbd5, ENSMUSG00000081648, Hnmt, Gm13459, Pnpla7, Mrpl41, Nsmf, Mir7664, Tor4a, C8g, Fbxw5, Rabl6, Inpp5e, Snora43, ENSMUSG00000078061,
Ddx31, Gtf3c4, Tbc1d13, Ptges, Tor1b, Fnbp1, Ptges2, ENSMUSG00000085397, ENSMUSG00000085987, Gapvd1, Hc, Dab2ip, Gm43621, Rc3h2, Golga1, Gm18791, Gm13470, Atp5k-ps4, Gm38236, Hat1, Chn1os3, Chn1, Lnpk, ENSMUSG00000087205, Agps,
Gm13727, Gm14463, Zc3h15, Zswim2, Ctnnd1, Ypel4, ENSMUSG00000097187, Smtnl1, Prg2, Or8u9, Or5aq7, Ptpmt1, ENSMUSG00000091037, Mybpc3, Lrp4, Arhgap1, Phf21a, Gm13780, Ext2, Ttc17, 2810002D19Rik, ENSMUSG00000085417, BB218582, Meis2, G630016G05Rik,
ENSMUSG00000086328, Gm13986, Thbs1, Exd1, Tyro3, Haus2, Lrrc57, Tubgcp4, Zscan29, B2m, Shf, Slc28a2, Blvra, Ciao1, ENSMUSG00000084628, Kcnip3, Acoxl, Morrbid, Polr1b, Cpxm1, Vps16, Pced1a, Ubox5, Fastkd5, ENSMUSG00000082044,
Tmem230, ENSMUSG00000087585, Tasp1, Gm5535, Cfap61, Apmap, ENSMUSG00000089684, Bcl2l1, Asxl1, 2500004C02Rik, Commd7, E2f1, Zfp341, ENSMUSG00000097602, Chmp4b, Mir695, Gss, Spag4, Norad, Aar2, Platr27, Tgm2, ENSMUSG00000094247, Zhx3, Mir7003,
Acot8, Zswim3, Pltp, Trp53rka, Prex1, Gm11470, B4galt5, Slc9a8, Gm14262, Zfp217, ENSMUSG00000085949, Aurka, Cstf1, ENSMUSG00000081344, ENSMUSG00000086114, ENSMUSG00000064422, Dido1, Gm14398, Gmeb2, Stmn3, Rgs19, Oprl1, Zfhx4, ENSMUSG00000082766, Hps3,
Mir7007, Gm29137, Tbl1xr1, Naaladl2, Tnfsf10, Prkci, Zfp639, Ndufb5, 4930419G24Rik, ENSMUSG00000054779, Gm40040, Slc7a11, Gm37199, Elf2, Gm5103, 5031434O11Rik, Gm38200, Mgst2, Gm37229, ENSMUSG00000102510, Gm30292, Miso1, 4931440P22Rik, Mir8120, Gm37078,
ENSMUSG00000102914, Gm37685, Gask1b, Trim2, 4930565D16Rik, Fbxw7, Fhip1a, Sh2d2a, Mrpl24, ENSMUSG00000097280, Ubqln4, Khdc4, Gm43714, ENSMUSG00000105654, Clk2, ENSMUSG00000097004, Crtc2, Ilf2, Snapin, S100a16, S100a4, Them4, Mrpl9, Oaz3, ENSMUSG00000104695,
Riiad1, Snx27, Cers2, ENSMUSG00000093424, Ctss, H2ac21, ENSMUSG00000093507, Gm38227, ENSMUSG00000095701, Chd1l, Gm43075, Pde4dip, Gm42941, Gm43070, AI504432, ENSMUSG00000087357, Gnat2, Psma5, ENSMUSG00000085102, Mybphl, Taf13, Dph5, A930005H10Rik, Gm42664, C230031I18Rik,
ENSMUSG00000105116, Gm42525, Gm43355, Gm43729, Cfi, ENSMUSG00000105558, Gm23196, Gm42822, Gm43088, Gm19708, Gm43723, Tspan5, ENSMUSG00000106540, Kyat3, Clca4b, Znhit6, Syde2, Uox, Gm10287, ENSMUSG00000106515, Miga1, ENSMUSG00000065463, Gm24494, Srsf11, Lrrc40,
Gm43362, Rps20, Gm24016, Bpnt2, Ubxn2b, Sdcbp, Rab2a, Asph, Plekhf2, Dpy19l4, Gem, Pdp1, 1700123M08Rik, ENSMUSG00000086068, Pip4p2, Ggh, ENSMUSG00000083376, Gm11929, Mdn1, ENSMUSG00000081592, ENSMUSG00000088338, ENSMUSG00000082367, Pigo, Atp8b5, Dcaf10,
Mexis, Fktn, Inip, Akna, Gm11751, Megf9, ENSMUSG00000087592, Rps6, Acer2, Mir31, Tek, Mysm1, ENSMUSG00000086251, I0C0044D17Rik, Jak1, Mir101a, Fam151a, Magoh, Czib, Coa7, Tut4, Cc2d1b, Gm12743, Foxd2os, Stil,
Cyp4b1, Mob3c, Tspan1, Kdm4a, Hyi, Szt2, Or13p10, Or10ak16, Ybx1, Gm37817, Ccdc30, Ppcs, Scmh1, Exo5, Zmpste24, Mir6398, Inpp5b, Cdca8, Zfp362, Taf12, ENSMUSG00000080615, ENSMUSG00000096350, Xkr8, Rpa2, Ahdc1,
Sytl1, ENSMUSG00000083241, Crybg2, Pdik1l, ENSMUSG00000081136, Gm15979, Il22ra1, Gale, C1qb, Pla2g2d, Mrto4, Emc1, Kazn, Dhrs3, LOC118568704, Gm13245, Cenps, Dnajc11, 5830444B04Rik, Tmem240, 1500002C15Rik, Ccnl2, Fam133b, Gm43017, ENSMUSG00000104950,
ENSMUSG00000092698, Mterf1a, Cldn12, Rundc3b, Gm15611, Sema3a, 5031425E22Rik, Gm5575, Abcf2, Chpf2, Smarcd3, Gm26648, Prkag2, ENSMUSG00000106229, Slc5a6, Babam2, Plb1, Yes1, Rgs12, Sh3tc1, Gm24878, Stx18, Cd38, Gm43093, ENSMUSG00000105054,
Rbpj, Gm42480, ENSMUSG00000083100, Tlr6, Ugdh, Scfd2, Gm6116, Aasdh, Paics, Ppat, ENSMUSG00000106783, ENSMUSG00000106282, Gm21049, Rufy3, Cxcl2, Gm42530, ENSMUSG00000096726, Cxcl9, Cxcl10, Septin11, Gm43173, Gm43147, Bmp2k, Paqr3, Coq2,
Gm25721, Aff1, Klhl8, Hsd17b13, ENSMUSG00000099061, Gm29464, Gm22557, 1700028K03Rik, Gm43083, ENSMUSG00000060730, Cplx1, Pxmp2, Tpst2, Sirt4, Tmem116, Erp29, Gm42829, Setd1b, AI480526, Bcl7a, ENSMUSG00000087336, Gm15747, Rilpl2, Tmem132b, Stx2,
Adgrd1, Gusb, Limk1, 9030607J07Rik, Ccl24, Ssc4d, Spacdr, Ppp1r35, Pilrb2, ENSMUSG00000089783, Gm43645, Cox19, Zfand2a, Snx8, Lfng, ENSMUSG00000104978, ENSMUSG00000097559, Fbxl18, ENSMUSG00000093856, Gm15411, Gm24105, ENSMUSG00000105790, Gm52977, Gm15933, Gm23641,
Gm43598, Pds5b, Gng11, Asb4, Gm26075, Ing3, Garin1b, Irf5, Nrf1, Lncpint, Gm6117, Trim24, Ndufb2, Gm16272, Braf, ENSMUSG00000102903, Or2a12, Gimap9, Malsu1, Spmip4, Gm44028, ENSMUSG00000096147, Scrn1, Inmt, Aqp1,
Lsm5, Gm36816, ENSMUSG00000108496, Gm44770, Mrpl35, Polr1a, Dnah6, Pcgf1, Ino80b, Gm6342, Alms1, Dusp11, 4930553P18Rik, Aak1, Gkn3, Arhgap25, Gm44198, Lsm3, Gm45217, Suclg2, Mitf, Gm33201, Il5ra, Trnt1, Sumf1,
Brpf1, Gm43935, Emc3, Fancd2, Cand2, Mir7660, H1f8, Zfp239, ENSMUSG00000042087, Ankrd26, ENSMUSG00000080719, Ninj2, Kdm5a, Bid, Apobec1, Clec4a2, Clstn3, ENSMUSG00000107552, Atn1, Eno2, P3h3, Ltbr, Tnfrsf1a, ENSMUSG00000088177, Itfg2,
Pzp2, Gm8724, Gm44009, ENSMUSG00000107946, Gm44000, 4933406J09Rik, Bcl2l14, Lrp6, Fam234b, Emp1, ENSMUSG00000088409, Plekha5, Sox5, ENSMUSG00000107964, Ergic2, 4732416N19Rik, Sinhcaf, ENSMUSG00000085355, Leng1, Sbk3, Zfp784, Zfp787, Gm45841, Zfp324, Bicra,
Zc3h4, Prkd2, Dact3, 9330104G04Rik, Ceacam3, ENSMUSG00000108471, Klc3, Mark4, Apoe, Lncob1, ENSMUSG00000108567, Plaur, Dedd2, Megf8, Mir3101, Prx, Zfp60, Zfp850, Gm10648, Map4k1, Spred3, Psmd8, Zfp14, Capns1, Sdhaf1,
Hcst, Arhgap33, Rbm42, Cd22, Mir7050, Cebpg, ENSMUSG00000097509, Gm22203, 1600014C10Rik, AW146154, Gm20449, Cldnd2, Etfb, Etfbl, Gm44816, Siglecl2, Gm45197, Ptov1, Pih1d1, Mir7055, Kash5, Cd37, Fgf21, ENSMUSG00000109602, Otog,
Mrgpra2b, Zdhhc13, Csrp3, Prmt3, Fancf, Gas2, Mtmr10, Mphosph10, Mcee, Cers3, Gm29327, Gm44738, Zfp710, Cib1, Gdpgp1, Prc1, Crtc3, Zscan2, Sec11a, Gm18782, Gm44967, Fsd2, Whamm, Ctsc, Rab38,
ENSMUSG00000094780, Fzd4, Eed, E230029C05Rik, 2310010J17Rik, Gm45223, Gm45221, Tmem126b, Rsf1os2, Gm45188, Mogat2, Gm25409, Or2at1, Ppme1, C2cd3, Arap1, Gm45312, Xntrpc, Xndc1, Pgap2, Rhog, Or52a5, Fhip1b, Gm45885, Apbb1,
Zfp143, ENSMUSG00000073867, Gm45819, Swap70, Sbf2, Ampd3, Psma1, Gm44652, Gm26147, Uqcrc2, Gm45112, Eef2k, Dctn5, Spns1, Mir7059, Nupr1, Bola2, Slx1b, Gm44824, Ppp4c, Gm57854, Gm20650, Gm18561, Zfp747, Bckdk,
ENSMUSG00000093125, ENSMUSG00000108614, Inpp5f, Gm44891, Dock1, Ppp2r2d, Mapk1ip1, Spef1l, Mir210, Tmem80, Deaf1, Chid1, Ap2a2, Gm16982, Krtap5-26, Cd81, R74862, Gm37235, Gm38065, ENSMUSG00000101360, Slc67a1, Phlda2, Tnfrsf26, E230032D23Rik, Mrgpre,
Bc1, ENSMUSG00000084633, Ctxn1, Ccl25, Gm36956, Gm44716, Spaca7b, Gm45420, Cln8, ENSMUSG00000110574, Atp7b, Alg11, Gm45452, ENSMUSG00000110110, Ash2l, Leprotl1, Saraf, Cfap97, Gm45253, Acsl1, ENSMUSG00000110624, Dctd, Gm45360, Tmem192, Gm45242,
Gm15356, Zfp930, Zfp781a, ENSMUSG00000110434, Borcs8, ENSMUSG00000079033, Jund, ENSMUSG00000080058, Arrdc2, ENSMUSG00000084610, Gm18924, Hsh2d, Gm39197, Calr3, Nwd1, Nr3c2, 1700092C02Rik, Otud4, Rfx1, Dcaf15, Trmt1, Nacc1, Itfg1, Phkb, ENSMUSG00000098439,
ENSMUSG00000106513, ENSMUSG00000062704, ENSMUSG00000109669, Nup93, Ciapin1, Coq9, Adgrg5, Gm31518, Got2, Gm45297, Cmtm3, Gm38384, Nrn1l, Lcat, Dpep2, Nfatc3, Slc7a6os, Prmt7, Smpd3, Rpl10-ps2, Vps4a, Gm16208, Gm38318, Dhodh, Zfp821,
Cmtr2, Atmin, ENSMUSG00000085688, ENSMUSG00000110453, ENSMUSG00000097773, Cox4i1, Emc8, Gm27021, ENSMUSG00000097812, Trappc2l, Galns, Gm4342, Egln1, Coa6, Gm45805, Aasdhppt, Birc3, Phxr4, Cwc15, Kdm4d, Vstm5, Chordc1, Gm7769, Gm50491, AB124611,
Dock6, Pigyl, Zfp872, ENSMUSG00000098940, Septin7, Gm37474, Gm48565, Nherf4, C2cd2l, Tmem25, Gm48702, Atp5mg, Mpzl3, Gm48840, Jaml, Dscaml1, Apoc3, Gm47528, ENSMUSG00000111669, Zc3h12c, Npat, Dmxl2, Gm23407, Gm36940, Cimap1c,
Arih1, Gramd2a, Lrrc49, Tle3, ENSMUSG00000074256, Anp32a, Mtfmt, Csnk1g1, Ca12, Lactb, Tpm1, Gtf2a2, Mns1, Prtg, Gm37710, Pigb, Pigbos1, 5730403I07Rik, Gclc, Gm47818, Gsta2, ENSMUSG00000090724, Gm47500, Cdc50a, 4930429F24Rik,
Myo6, Gm22836, Gm27249, Phip, Me1, A330041J22Rik, Morf4l1, ENSMUSG00000111258, Ppp2r3a, Gm47427, ENSMUSG00000102324, Gnai2, 4930447F24Rik, Dag1, Ccdc71, Wdr6, Gm38163, Arih2, Ip6k2, Nckipsd, Shisa5, ENSMUSG00000106208, Smarcc1, Elp6, Gm42470,
Ltf, Mlh1, Epm2aip1, ENSMUSG00000052724, Gpd1l, Slc22a14, Slc25a38, Ulk4, ENSMUSG00000110863, Gm47126, Zfp445, Clcn5, Ccdc22, Gm36995, Plp2, Gm14799, Gm14862, H2ap, 5730405O15Rik, ENSMUSG00000093217, Kdm6a, Dock11, Cul4b, Thoc2, Ocrl,
Zdhhc9, Aifm1, ENSMUSG00000058932, Gm14633, Snord61, Atp11c, Gm8501, Zfp275, Mecp2, Gk, Amer1, Foxo4, Cysltr1, ENSMUSG00000082939, Itm2a, Apool, Gm26406, Nox1, Trmt2b, Armcx2, Bex4, Gm15044, Trap1a, Gm15012, Rbm41,
Nxt2, Gnl3l, Hsd17b10, Ribc1, ENSMUSG00000082462, Mbtps2, Phka2, Cdkl5, ENSMUSG00000080394, Gm23786, Ddx3y, Alkal1, ENSMUSG00000079671, Snhg6, ENSMUSG00000069620, Ncoa2, Tram1, Lactb2, Gm26273, Il17a, Mcm3, Gm20587, Gm7094, ENSMUSG00000099343, Arhgef4,
Smim39, 4933424G06Rik, Gm33533, Gm37506, ENSMUSG00000095944, ENSMUSG00000102984, Lonrf2, Mir6349, Rpl31, Rfx8, Il1r2, Gm37347, AI597479, Gm37536, Lrtm3, Poglut2, Bivm, Ercc5, ENSMUSG00000089877, Slc40a1, Gm18849, Gm37393, Gm28177, Gm28178, Gm37242,
Hibch, Mstn, 1700019A02Rik, Gm28777, Ormdl1, Pms1, Gm28778, Kctd18, Sgo2a, Aox1, Ppil3, Nif3l1, Flacc1, Stradb, Trak2, ENSMUSG00000077345, Gm26293, Fam117b, Gm37531, Gm18829, Gm29332, Abi2, Nrp2, Gm28981, Mettl21a,
Gm28982, Rpe, Gm38218, ENSMUSG00000094050, Arpc2, Gm37503, Gm37931, Pnkd, Vil1, Stk36, Cdk5r2, Gm15179, Gm37264, Obsl1, Inha, Stk11ip, Slc4a3, Mrpl44, ENSMUSG00000065055, Agfg1, ENSMUSG00000093782, ENSMUSG00000113973, Gm37738, Nppc, Gm28375,
Gigyf2, Neu2, Sag, Dgkd, Gm15371, Gm29336, ENSMUSG00000088371, Ramp1, Ube2f, Ndufa10, Dusp28, Pask, Ppp1r7, ENSMUSG00000101952, ENSMUSG00000100062, Gm20268, Gm37779, Bcl2, Kdsr, ENSMUSG00000080729, Serpinb7, Serpinb2, Serpinb10, Gm37219, ENSMUSG00000091876,
Gm29658, Cfap221, Gm37043, Insig2, Gm37174, Gm15392, Actr3, ENSMUSG00000099760, Gm37163, Rassf5, Gm37954, Rab7b, Rbbp5, 6030442K20Rik, Gm19461, Prelp, Gm8618, Tmem183a, Arl8a, Rnpep, Lad1, Ascl5, ENSMUSG00000101413, Gm37799, ENSMUSG00000104509,
Gm22727, Gm4258, Dennd1b, Gm37045, Gm43544, Rgs2, Gm22966, Gm37630, ENSMUSG00000084532, ENSMUSG00000104812, Ptgs2os2, Pdc, Gm47985, Gm47995, ENSMUSG00000103238, 1700025G04Rik, Ncf2, Gm29282, Mr1, Gm37539, ENSMUSG00000102372, Gm37802, Gm37578, Kifap3, Ccdc181,
Sft2d2, Gm24637, Pou2f1, Gm26665, Ildr2, Mir6347, Tmco1, Mgst3, Rxrg, Gm7299, Gm26620, Fcrla, ENSMUSG00000099119, Cfap126, Arhgap30, Usf1, F11r, ENSMUSG00000091993, Ly9, Slamf1, Vangl2, Pex19, Gm36937, Igsf9, Dusp23,
Or10j3b, Or10j2, Or6k14, Or6p1, Gm36992, Mir350, Cep170, ENSMUSG00000084749, Akt3, Adss2, Gm38300, Drc8, Kif26b, Mixl1, Gm37431, Gm37086, Gm37406, ENSMUSG00000081214, Cnih3, Gm37018, Trp53bp2, ENSMUSG00000073482, Capn2, Mir1981, Mtarc2,
Gm34882, Eprs1, ENSMUSG00000097261, ENSMUSG00000089363, Tgfb2, Gm29491, Spata17, Gpatch2, ENSMUSG00000104394, Prox1, Gm28172, ENSMUSG00000097845, Garin4, Gm2272, Gm37349, ENSMUSG00000103653, Lamb3, Hsd11b1, Mir205, A330023F24Rik, Gm16897, Gm37132, Cr2, Mtrf1l, Lats1,
Rab32, Epm2a, Sf3b5, Fuca2, Adgrg6, ENSMUSG00000019865, Vta1, Gm9535, Gm47770, Gm48714, Myb, H60b, Gm5421, Slc2a12, ENSMUSG00000112868, Vnn1, ENSMUSG00000111970, Epb41l2, Gm9767, Tmem200a, Echdc1, ENSMUSG00000110830, Rnf146, Gm30698, Hey2,
Gm47911, Zup1, Rwdd1, Dse, Gm48486, Gm25613, Gm18305, ENSMUSG00000094663, Cep57l1, Sesn1, Mtres1, Gm47927, 4933404K13Rik, Prdm1, Gm48065, Lin28b, Gm35430, ENSMUSG00000111754, Ascc3, ENSMUSG00000084635, Gm49339, Lilrb4b, Gm47580, Nus1, Gm36173,
Pln, Gm47641, ENSMUSG00000112332, Serinc1, Duxf4, Gm23058, Mcu, ENSMUSG00000071280, ENSMUSG00000112592, ENSMUSG00000104762, Gm48074, Eif4ebp2, Gm28447, Vps26a, Kifbp, ENSMUSG00000105203, Mir7215, Tet1, Sirt1, 1110002J07Rik, Gm26576, Gm26359, ENSMUSG00000074999, ENSMUSG00000112558, Gm29774,
Rhobtb1, Cdk1, Ipmk, ENSMUSG00000112608, Gm47028, Vpreb3, ENSMUSG00000082234, Gm5134, Dip2a, ENSMUSG00000085468, Gm35721, Slc19a1, ENSMUSG00000112612, Pofut2, Gm10941, Krtap10-34, Gm47976, ENSMUSG00000112433, Gm56820, ENSMUSG00000112224, ENSMUSG00000099247, Hacl2, 2610008E11Rik, Polrmt, Rnf126,
Stk11, Fam174c, 2310011J03Rik, Plk5, Gm15124, Gm15123, Rexo1, Izumo4, Plekhj1, Timm13, Nmrk2, Fzr1, Mir6913, ENSMUSG00000111985, Zfp938, Uqcc6, Hcfc2, 1700028I16Rik, Aldh1l2, Nuak1, Gm47962, 4930463O16Rik, Ckap4, Ric8b, Mterf2,
Timp3, Gm19989, 1810014B01Rik, Hsp90b1, Ttc41, ENSMUSG00000092686, ENSMUSG00000056366, Stab2, Gm48476, Actr6, Anks1b, Gm47591, 4930534H03Rik, Gm47344, Ntrn4it1, Gm48126, Gm18391, Gm48372, Ndufa12, Plxnc1, Gm48867, Gm29684, Eea1, ENSMUSG00000080347, Kitl,
Mgat4c, Tmtc2, Gm15663, ENSMUSG00000084545, ENSMUSG00000088415, Gm29685, Ppp1r12a, 1700020G17Rik, Gm17849, Bbs10, Gm30262, Best3, Gm48903, Kifc5c-ps, Rap1b, 4933411E08Rik, Tmbim4, Llph, 1700006J14Rik, Gm15961, Gm16166, Wif1, D930020B18Rik, Rxylt1, Mirlet7i,
Atp23, Tsfm, Mettl1, Eef1akmt3, Cyp27b1, ENSMUSG00000098057, Gm47200, ENSMUSG00000087163, Rdh1, Rdh16f1, Ptges3, Baz2a, Spryd4, Pan2, Coq10a, Mir6915, Gm17201, Myl6b, Mir6916, Pa2g4, Gm47540, Ikzf4, Gm26876, Cd63, Or6c8,
Or6c38, Or6c202, ENSMUSG00000081208, Limk2, ENSMUSG00000083838, Rnf215, Ccdc157, Tbc1d10a, Hormad2, Kremen1, Urgcp, Myl7, Gck, Mir7651, ENSMUSG00000079988, ENSMUSG00000086839, Ccm2, Gm24000, Ramp3, Gm11978, Gm11976, ENSMUSG00000085652, ENSMUSG00000073145, Sec61g, ENSMUSG00000083752,
Ppp3r1, Pno1, Etaa1, ENSMUSG00000086468, Rab1a, Slc1a4, ENSMUSG00000084362, Gm12041, Gm12042, 4932414J04Rik, Ehbp1, Rpsa-ps3, ENSMUSG00000088010, ENSMUSG00000085665, 1700030C12Rik, Gm47279, Sanbr, 4933427E13Rik, Mir6372, Gm12092, Fem1al, Gm12094, Eml6, Cimip6, Hba-a2,
Hbq1a, Stk10, Efcab9, Gm8192, Gabrp, Kcnmb1, ENSMUSG00000086243, Dock2, Spdl1, Gm22022, Mat2b, Ccng1, Gabrb2, Gm37312, ENSMUSG00000086686, Gm25296, Snord96a, Irgm1, Gm12192, Gm12194, Tbc1d9b, Mrnip, ENSMUSG00000082545, Cby3, Mir804,
Zfp354c, ENSMUSG00000083312, Nhp2, Trappc2b, Sar1b, Cdkl3, Gm12205, Shroom1, Gm74490, ENSMUSG00000082271, Il3, Gm24198, Hint1, Tnip1, Slc36a1, G3bp1, Gm12243, 4933424L21Rik, Larp1, Gemin5, Mrpl22, Igtp, Zfp692, Sh3bp5l, Zfp672,
Lypd8, Or2t43, 2810021J22Rik, H3f4, Nlrp3, Or2aa1, Flcn, ENSMUSG00000087249, Med9, Med9os, Drc3, Kcnj12, Usp22, Aldh3a1, Gm45605, Slc5a10, ENSMUSG00000083212, Ncor1, ENSMUSG00000085170, ENSMUSG00000086674, ENSMUSG00000086490, Elac2, Myocd, Tmem220, Adprm,
Sco1, ENSMUSG00000084567, Rcvrn, ENSMUSG00000055134, Stx8, Ndel1, ENSMUSG00000088910, Pfas, Ctc1, Hes7, 9130213A22Rik, Gm23194, Chd3, Dnah2, Fxr2, Mir467f, Sox15, Zbtb4, Nlgn2, Plscr3, 2810408A11Rik, Neurl4, Phf23, Acadvl, Dlg4,
Bcl6b, Pelp1, Tm4sf5, Gltpd2, Psmb6, Gm40193, Pld2, ENSMUSG00000072768, Pfn1, Zfp3, Nup88, Aipl1, Txndc17, 4933427D14Rik, Gm57849, Ube2g1, Camkk1, 4732414G09Rik, Ctns, Trpv1, Trpv3, Pafah1b1, Mettl16, ENSMUSG00000077493, Tlcd3a,
ENSMUSG00000082550, Git1, Gm10392, Gm10277, Sez6, Mir144, ENSMUSG00000070065, ENSMUSG00000104813, ENSMUSG00000064540, Unc119, Slc13a2, Gm17235, Ccnq, Lyrm9, Nos2, Gm44787, Omg, Suz12, 5730455P16Rik, Cdk5r1, Myo1d, Spaca3, 4930507D10Rik, Lig3, Gm11423,
Slfn2, Slfnlnc, Taf15, Ddx52, Dusp14, Gm37391, Znhit3, Gm11440, Usp32, Appbp2, Appbp2os, Bcas3, Mir5110, Vmp1, Ptrh2, Ppm1e, Rad51c, Tex14, ENSMUSG00000099291, ENSMUSG00000104856, ENSMUSG00000085972, ENSMUSG00000084796, Mks1, Dynll2, Msi2,
C030037D09Rik, Akap1, Gm11496, Pctp, Tmem100, Gm11494, Tob1, Ankrd40cl, Spata20, Rsad1, Lrrc59, ENSMUSG00000081586, Fam117a, Gm11521, Ube2z, Hoxb13, Nfe2l1, Pnpo, Sp6, Kpnb1, ENSMUSG00000085586, ENSMUSG00000093004, Lasp1, B230217C12Rik, Arl5c,
Fbxl20, Cdk12, ENSMUSG00000084457, Stard3, 1700003D09Rik, Pnmt, Med24, Nr1d1, Ccr7, Gm14188, Hap1, ENSMUSG00000091478, Jup, Nt5c3b, Acly, Cnp, ENSMUSG00000085604, Kat2a, Hcrt, Stat3, Mlx, Ezh1, Coa3, Rundc1, Ptges3l,
Ifi35, LOC666331, ENSMUSG00000065944, Tmem101, Tmub2, Ubtf, Fam171a2, Adam11, Gjc1, Eftud2, Dcakd, Gosr2, C130046K22Rik, Kansl1, ENSMUSG00000082706, Efcab3, ENSMUSG00000083465, Dcaf7, Map3k3, Limd2, ENSMUSG00000075480, Smarcd2, Prr29, Tex2, ENSMUSG00000088400,
ENSMUSG00000093133, Mir3064, Nol11, Pitpnc1, Helz, ENSMUSG00000059706, ENSMUSG00000098991, Gm11656, Axin2, Rgs9, Gm11696, Arsg, Slc16a6, Abca8b, Abca5, Kcnj2, ENSMUSG00000087259, Sstr2, Mtnap1, Vcf1, Cpsf4l, Cdc42ep4, Rpl38, Dnai2, Cd300a,
Cd300ld, Fdxr, Mrpl58, Slc16a5, Sumo2, Gm11704, Myo15b, Recql5, Wbp2, Ubald2, Prcd, Srsf2, Mgat5b, Gm34418, Socs3, ENSMUSG00000088119, Gm11747, ENSMUSG00000086306, Ccdc40, Tbc1d16, Mir1932, Cep131, ENSMUSG00000104657, Faap100, P4hb,
Alyref, Anapc11, Sirt7, Mir6936, Aspscr1, Lrrc45, Cybc1, Qtgal, Gm9077, Dnmt3a, Gm48210, Ncoa1, Gm31938, Gm9139, BC106175, Slc7a15, Sdc1, ENSMUSG00000096940, Laptm4a, Wdr35, Gm48606, Gm48605, Gm48140, Nol10, ENSMUSG00000114024,
Gm22748, Cpsf3, ENSMUSG00000062352, Ywhaq, Gm4419, Cys1, ENSMUSG00000113774, Id2, Rsad2, Gm46344, Gm20208, Fam110c, Gm32443, Dld, ENSMUSG00000112171, F730043M19Rik, ENSMUSG00000079143, ENSMUSG00000105488, Agr3, Agr2, Tspan13, Ankmy2, ENSMUSG00000114141, Gm25438, Ifrd1,
Gm7008, Mir1938, Immp2l, Gm47376, Gm48543, Nova1, Scfd1, ENSMUSG00000112746, ENSMUSG00000112412, ENSMUSG00000088386, ENSMUSG00000093300, Gemin2, Fbxo33, Gm48328, Togaram1, Fkbp3, ENSMUSG00000077218, ENSMUSG00000077270, Gm47489, Lrr1, ENSMUSG00000105145, ENSMUSG00000105398, Gm18030, Atl1, Map4k5,
Gm19221, Gm48747, ENSMUSG00000113302, Timm9, 2700049A03Rik, Dact1, Slc38a6, Cdc50b, Gm8075, Wdr89, Churc1, Rab15, Gm24070, Ccdc196, Pigh, 9230116L04Rik, Rdh12, Gm5654, Gm8275, Gm47752, Exd2, Adam21, Sipa1l1, Rgs6, ENSMUSG00000102029,
Dpf3, Psen1, Papln, Numb, Riox1, Gm26571, Acot4, ENSMUSG00000113475, Acot3, Acot6, Pnma1, Bbof1, Vrtn, Ltbp2, Pgf, Zc2hc1c, Fos, 4732487G21Rik, Zdhhc22, ENSMUSG00000080443, Samd15, Gm48110, ENSMUSG00000113854, Dio2, Gm26512,
Gtf2a1, Flrt2, Gm47566, Zc3h14, ENSMUSG00000113196, Gm19951, Efcab11, Tdp1, Gm10433, Calm1, Gm10432, Gpr68, ENSMUSG00000113134, Trip11, ENSMUSG00000093579, Gm28373, Gm21971, Gm45777, Serpina1e, Serpina3g, Serpina3i, Papola, Gm17032, 1700013N06Rik, ENSMUSG00000083861,
Gm16084, Ccnk, Setd3, Eml1, Gm16596, ENSMUSG00000088294, Ppp2r5c, Gm19605, Gm26912, 4930595D18Rik, Lbhd2, Eif5, Mark3, Gm15996, Zfyve21, Xrcc3, Aspg, Tmem179, Clba1, Nudt14, Tedc1, ENSMUSG00000096670, Gm37722, ENSMUSG00000102773, ENSMUSG00000094787,
ENSMUSG00000104452, ENSMUSG00000106420, Gm18341, ENSMUSG00000105984, Gm48618, Gm11027, ENSMUSG00000096107, Gm48530, 2810429I04Rik, ENSMUSG00000114091, Akr1c13, Akr1c19, Gm47408, Heatr1, Ero1b, Gm9628, Gm48783, Psma2, Mrpl32, Gli3, Gm48621, ENSMUSG00000095025, ENSMUSG00000113688, ENSMUSG00000076746, ENSMUSG00000105715,
Trgj1, Gpx5, Pgbd1, ENSMUSG00000085788, ENSMUSG00000105580, H4c18, Gm11292, Gm11333, Zfp322a, C230035I16Rik, H4c8, Gm11335, H3c8, H2bc7, H2ac7, H1f6, Trim38, BC005537, E2f3, Uqcrfs1, Hus1b, Exoc2, ENSMUSG00000056257, ENSMUSG00000087276, ENSMUSG00000085770,
Gm47662, Serpinb9, Serpinb6e, Bphl, Psmg4, Eci3, Gm47217, Gm22126, Cdyl, Ppp1r3g, Gm48763, Gm29458, Gm47732, Txndc5, Bloc1s5, Gm47400, Gm47041, Gm9979, ENSMUSG00000114723, Tmem14c, Gcm2, ENSMUSG00000114585, Gm15810, Rnf182, Gm33489,
A330076C08Rik, Jarid2, Gm47455, Stmnd1, Gm36346, ENSMUSG00000095214, Fam120a, Card19, Susd3, Cks2, Gadd45g, 9530014B07Rik, Gm48623, ENSMUSG00000080454, Nsd1, Prelid1, Rab24, Grk6, Pdlim7, Gm15911, Hnrnpa0, Gm34672, ENSMUSG00000021557, ENSMUSG00000114526, Gm47269,
4930528D03Rik, Gm46419, Gm48384, ENSMUSG00000080666, Ctla2b, Gm49392, ENSMUSG00000076246, Zfp935, Platr25, ENSMUSG00000096098, Gm5141, Fbp2, Ptch1, 1700024I08Rik, Ercc6l2, Gm47004, Cdc14b, Cdk20, ENSMUSG00000113696, Spata31d1c, Gm40983, Zfp640, Uqcrb, Ramacl, Rslcan18,
Rsl1, Zfp458, F630042J09Rik, Zfp457, Zfp729b, Zfp729a, ENSMUSG00000114923, Zfp738, Gm48894, Zfp273, Fastkd3, Mtrr, ENSMUSG00000106556, Gm47902, Lpcat1, Exoc3, Ccdc127, Zfp72, Erap1, Gm48302, Arsk, Skic3, Gm48639, Gm8185, ENSMUSG00000089827,
ENSMUSG00000114554, Gm48113, ENSMUSG00000114634, Gm6411, Tmem161b, Hapln1, ENSMUSG00000084452, Zcchc9, Rasgrf2, Serinc5, ENSMUSG00000114056, Wdr41, Zbed3, Polk, Cert1, Gm48133, Gfm2, Nsa2, ENSMUSG00000114425, Gm47577, Gm21976, Gm47550, Gm35215, Slc30a5, Gm37830,
Gm41041, Gm54655, Gm17160, Rgs7bp, Rnf180, ENSMUSG00000042590, Elovl7, Plk2, Gm15326, ENSMUSG00000086092, Il31ra, Gm47464, 4930544M13Rik, 4930467J12Rik, Isl1, Hmgcs1, Gm3115, ENSMUSG00000091563, ENSMUSG00000079379, Gm3667, Gm5456, Gm3727, Gm8379, Pxk, Kctd6,
Gm48601, Gm15913, ENSMUSG00000114419, ENSMUSG00000114296, Gm48781, Gm21738, Mrps16, Usp54, ENSMUSG00000099966, Sec24c, ENSMUSG00000098542, Kcnma1, Gm47774, Gm26660, Zmiz1, Gm47920, ENSMUSG00000098609, Arf4, ENSMUSG00000090861, Asb14, Appl1, Il17rd, Tasor, Gm25697, Gm47570,
Itih4, Nek4, ENSMUSG00000077212, Bap1, Phf7, Gm49791, Gm49308, Gm49309, Galnt15, Msmb, Gm49029, ENSMUSG00000115745, ENSMUSG00000115007, Gm49032, 4930474N05Rik, 1700109I08Rik, Prxl2a, Gm17155, ENSMUSG00000093889, Ear-ps9, Ear1, ENSMUSG00000089901, ENSMUSG00000072599, Gm16976, Gm49180,
ENSMUSG00000115702, Ddhd1, Mir5131, Gmfb, Gch1, Wdhd1, Socs4, ENSMUSG00000114977, Gm49189, Lgals3, Gm8353, Otx2, Naa30, Klhl33, Gm49342, Pnp, Gm8586, Trav4-3, ENSMUSG00000076928, ENSMUSG00000096030, 4931414P19Rik, Cirop, Gm17772, Bcl2l2, Gm20521,
Pabpn1, Slc22a17, Cmtm5, ENSMUSG00000093452, Gm23596, Dhrs4, Cpne6, Gm49117, ENSMUSG00000115778, Ipo4, Cbln3, Sdr39u1, Mcpt4, Rnf17, Mphosph8, Btf3-ps18, Gm22738, Micu2, Fgf9, Gm25614, Rcbtb1, ENSMUSG00000021983, Ebpl, ENSMUSG00000098914, Gm37820,
ENSMUSG00000084465, Gm21021, Prss51, Mir124a-1hg, Gm26225, ENSMUSG00000114686, Fbxo16, Zfp395, Esco2, Trim35, 1700001G11Rik, Ebf2, Stc1, ENSMUSG00000114833, Rhobtb2, Pdlim2, Gm4240, Mlnr-ps, Lpar6, Gm49131, Nudt15, Htr2a, Erich6b, Snora31, 4930431P22Rik,
Mtrf1, Sugt1, Gm32455, Gm9274, Pcdh9, ENSMUSG00000115052, Gm49017, Uchl3, Gm16259, Gm6145, Gm48972, 1700128A07Rik, Cldn10, Dzip1, Gm49768, ENSMUSG00000115408, Gm49236, Gm2093, ENSMUSG00000084024, Gm49095, Dab2, Lifr, Dnajc21, Gm49182, Gm38234,
Gm49265, ENSMUSG00000115543, Otulin, Gm49215, Spag1, Gm41300, Gm34529, Gm15941, Gm8705, Gm41307, Gm24751, Ebag9, Csmd3, Gm41322, Mal2, Taf2, Deptor, Gm49257, Tbc1d31, Gm22299, Atad2, Tyw2, Zfp572, Sqle, ENSMUSG00000097493,
ENSMUSG00000115169, Hhla1, Tg, ENSMUSG00000116289, Zfat, ENSMUSG00000115693, Gm19811, Psca, Them6, Ly6k, ENSMUSG00000100880, Gsdmd, Zfp623, ENSMUSG00000115332, ENSMUSG00000116288, Mir6953, Spatc1, ENSMUSG00000092920, ENSMUSG00000115946, Rps6-ps1, Cyc1, Mroh1, Fbxl6, Slc52a2, Kifc2,
Zftraf1, Arhgap39, Zfp7, Gm49527, Zfp647, Rbfox2, Apol11a, Apol10c-ps, Apol8, Cyth4, H1f0, Gm49544, Polr2f, 1700088E04Rik, Gm49552, Josd1, Gtpbp1, ENSMUSG00000064409, Dnal4, ENSMUSG00000116125, Pdgfb, Snord83b, Mgat3, LOC139637971, Tnrc6b,
Gm49512, Mir5113, Rangap1, Mei1, Ccdc134, Srebf2, Cenpm, Gm49433, Cyp2d26, Serhl, Arfgap3, ENSMUSG00000116409, ENSMUSG00000116491, Gm29666, Gtse1, Creld2, Alg12, Sbf1, Gm49545, Gm18685, Gxylt1, Tmem117, Nell2, ENSMUSG00000116058, ENSMUSG00000115699,
Gm49173, Scaf11, Gm49506, Rpap3, Or8s16, Cacnb3, Rnd1, Wnt1, Gm49449, 4930578M01Rik, Tuba1c, Troap, Gm34284, Spats2, Gm49484, Aqp2, Racgap1, Asic1, Gm25897, Larp4, ENSMUSG00000100084, Tmt1a, Pou6f1, Slc4a8, Atg101,
Krt80, Gm35853, Rarg, Pfdn5, Sp7, ENSMUSG00000088286, Gm24128, Map3k12, Gm25141, Hoxc10, Zfp263, Zfp174, Naa60, Gm20695, Gm37186, Crebbp, Gm5766, Pam16, Gm15835, Nudt16l1, Gm16861, Smim22, Gm42477, Nagpa, Alg1,
Litafd, Nubp1, Clec16a, Rmi2, Gm49960, ENSMUSG00000076258, ENSMUSG00000080790, Gm15897, Shisa9, ENSMUSG00000109857, ENSMUSG00000098652, Marf1, Mir484, Gm49517, Mzt2, Gm18334, Gm6438, Mapk1, Ppil2, ENSMUSG00000096434, Rimbp3, Thap7, Gm49785, Smpd4, ENSMUSG00000116936,
Slc25a1, Dgcr8, Arvcf, Comt, Gnb1l, Rtl10, Or2m12, B3gnt5, Gm20615, Gm22741, Gm49750, Gm49565, P3h2, Gm1968, Fam43a, ENSMUSG00000116570, Gm18237, Bdh1, Gm15743, ENSMUSG00000116793, Gm49733, Pak2, Mir1946a, Tm4sf19, Pcyt1a,
Muc20, Gm26769, Zfp148, Heg1, Mylk, Sec22a, Sema5b, Hspbap1, Parp9, Dtx3l, Fam162a, Mix23, Gm10092, Iqcb1, Golgb1, Gm49599, Gm49600, Maats1os, Pla1a, Adprh, ENSMUSG00000097576, Tmem39a, B4galt4, Mir568, Gm49734,
ENSMUSG00000093912, Atp6v1a, Cip2a, ENSMUSG00000022639, Gm49639, Nfkbiz, ENSMUSG00000076360, Tfg, ENSMUSG00000097876, Filip1l, Ftdc1, Olfr184-ps1, Or5k3, Or5ac25, Gabrr3, 1700022E09Rik, Gm17054, Epha3, 4930453N24Rik, Zfp654, Cggbp1, 4930500H12Rik, ENSMUSG00000116643, Adamts5, Hemk2,
Gm23994, Scaf4, Son, Gart, Atp5po, ENSMUSG00000087190, Kcne2, ENSMUSG00000051297, Morc3, ENSMUSG00000116927, Gm49619, Vps26c, Gm6599, Sh3bgr, Itgb2l, Mx1, Gm41517, Tmem242, Gm26595, Dynlt1a, ENSMUSG00000096780, Dynlt1c, Dynlt1f, Tagap, Ccr6

Transcription factor: Gata1 (GATA binding protein 1)
